Disease: tooth disease
Species: Caenorhabditis elegans
Database: Alliance of Genome Resources disease annotations
Description: A mouth disease located in the teeth.
Identifier: DOID:1091
Synonyms: teeth disease; tooth diseases
Parent terms: is a mouth disease; is a Stomatognathic Diseases
Child terms with annotated genes: cerebellofaciodental syndrome (1); primary failure of tooth eruption (1); dental fluorosis (5); teeth hard tissue disease (35); bruxism (1); dental pulp disease (1); Tooth Abnormalities (64)
Evidence codes: IEA electronic annotation

Associated genes (4):
- ctbp-1 (C-terminal-binding protein 1): implicated via orthology, IEA based on CTBP1 (Hsa)
- daf-2 (Insulin-like receptor subunit beta;Protein kinase domain-containing protein;receptor protein-tyrosine kinase): marker via orthology, IEA based on Igf1r (Rno)
- dve-1 (Homeobox protein dve-1): implicated via orthology, IEA based on SATB1 (Hsa)
- famk-1 (Extracellular serine/threonine protein kinase CeFam20): implicated via orthology, IEA based on FAM20C (Hsa)

Further genes annotated to more specific terms (72):
- lonp-1 (Lon protease homolog, mitochondrial)
- nac-1 (Sodium-dependent low-affinity dicarboxylate transporter 1)
- wrt-7 (Warthog protein 1)
- glc-2 (Glutamate-gated chloride channel subunit beta)
- rpc-1 (DNA-directed RNA polymerase subunit)
- idhg-1 (Isocitrate dehydrogenase)
- ceh-43 (Homeobox domain-containing protein;Homeobox protein ceh-43)
- Y47G6A.9 (DNA-directed RNA polymerase III subunit)
- cnnm-1 (Metal transporter cnnm-1)
- nac-3 (Sodium-dependent high-affinity dicarboxylate transporter 3)
- wrt-6 (Warthog protein 6 N-product)
- nmr-2 (Ionotropic glutamate receptor C-terminal domain-containing protein;PBPe domain-containing protein)
- vps-4 (vesicle-fusing ATPase)
- ptb-1 (RRM domain-containing protein)
- fln-1 (Calponin-homology (CH) domain-containing protein;FiLamiN (actin binding protein) homolog)
- spe-5 (V-type proton ATPase subunit B 2)
- dbl-1 (Protein dbl-1)
- F35B12.10 (CTCK domain-containing protein)
- rbc-2 (WD_REPEATS_REGION domain-containing protein)
- brf-1 (B-related factor 1)
- vglu-2 (Major facilitator superfamily (MFS) profile domain-containing protein)
- vha-12 (V-type proton ATPase subunit B 1)
- cnnm-3 (Metal transporter cnnm-3)
- jac-1 (Fibronectin type-III domain-containing protein;Juxtamembrane domain-associated catenin)
- fis-2 (FIS1-related protein fis-2)
- wrt-4 (Warthog protein 4 N-product)
- zmp-6 (Peptidase metallopeptidase domain-containing protein)
- sqv-5 (Chondroitin sulfate synthase sqv-5;Hexosyltransferase)
- H14A12.3 (Protein rogdi homolog)
- cpi-2 (Cystatin cpi-2)
- pho-8 (intestinal acid PHOsphatase)
- tra-1 (Sex-determining transformer protein 1)
- avr-15 (Ig-like domain-containing protein;Neurotransmitter-gated ion-channel transmembrane domain-containing protein)
- glc-1 (Glutamate-gated chloride channel alpha)
- tol-1 (TIR domain-containing protein)
- glc-3 (Ig-like domain-containing protein)
- pho-9 (intestinal acid PHOsphatase)
- idhg-2 (Isocitrate dehydrogenase)
- clh-5 (Chloride channel protein)
- pho-5 (Putative acid phosphatase 5)
- pop-1 (Protein pop-1)
- vab-15 (Homeobox protein vab-15)
- drp-1 (Dynamin-1-like protein drp-1)
- K03B8.6 (uncharacterized protein)
- glc-4 (Glutamate-gated ChLoride channel)
- B0285.6 (putative transporter B0285.6)
- egl-15 (Myoblast growth factor receptor egl-15;receptor protein-tyrosine kinase)
- unc-30 (Homeobox domain-containing protein;Homeobox protein unc-30)
- nac-2 (Sodium-dependent high-affinity dicarboxylate transporter 2)
- fis-1 (FIS1-related protein fis-1)
- smoc-1 (Thyroglobulin type-1 domain-containing protein)
- hlh-6 (Helix-loop-helix protein 6)
- nmr-1 (LITAF domain-containing protein)
- ssu-2 (Suppressor of Stomatin mutant Uncoordination)
- pax-1 (Paired box protein 1 homolog)
- lin-44 (Abnormal cell lineage protein 44)
- ztf-14 (C2H2-type domain-containing protein)
- pat-3 (Integrin beta pat-3)
- K08B4.7 (Cystatin)
- wrt-8 (Warthog protein 8 N-product)
- pho-7 (Lysosomal acid phosphatase)
- fzo-1 (Transmembrane GTPase fzo-1)
- pho-6 (Lysosomal acid phosphatase)
- eat-4 (Major facilitator superfamily (MFS) profile domain-containing protein;putative vesicular glutamate transporter eat-4)
- prx-1 (Peroxisomal ATPase PEX1)
- wrt-1 (Warthog protein 1 N-product)
- pdfr-1 (Calcitonin receptor-like protein 1)
- ser-1 (G-protein coupled receptors family 1 profile domain-containing protein)
- vglu-3 (putative vesicular glutamate transporter vglu-3)
- avr-14 (Ig-like domain-containing protein;Neurotransmitter-gated ion-channel ligand-binding domain-containing protein)
- cnnm-2 (Metal transporter cnnm-2)
- zmp-5 (Peptidase metallopeptidase domain-containing protein)
